Organism: Rattus norvegicus
Source: Alliance of Genome Resources disease annotations
Evidence codes: IEA electronic annotation

Associated genes (1):
- Lims2 (LIM zinc finger domain containing 2): implicated via orthology, IEA based on LIMS2 (Hsa)

Disease: autosomal recessive limb-girdle muscular dystrophy type 2W
An autosomal recessive limb-girdle muscular dystrophy that has material basis in compound heterozygous mutation in the LIM zinc finger domain containing 2 gene (LIMS2) on chromosome 2q14.
Identifier: DOID:0110288
Synonyms: autosomal recessive muscular dystrophy with cardiomyopathy and triangular tongue; LGMD2W; limb-girdle muscular dystrophy, type 2W
Parent terms: is a autosomal recessive limb-girdle muscular dystrophy
